Organism: Homo sapiens
Source: ChEA3 tissue library, endocrine glands
Content: genes co-expressed with the factor in samples of this tissue

Co-expressed genes (300):
TMEM191A, RP11-553K23.2, RP11-403I13.9, ULK4P3, PTCHD3P1, PFN1P4, ULK4P2, CSNK1G1, TUBA3C, RCC1L, TAOK1, MBL1P, XXBAC-BPG181B23.6, CD99P1, ALX3, FTCDNL1, RP11-96C23.11, ACOT6, RPL23AP87, ULK4P1, COCH, REP15, TUBA3D, RP11-213G2.1, GS1-259H13.13,
SLC25A51, VXN, RPS21P4, MICE, ZBTB45P1, AC213203.1, CTD-2666L21.1, RP11-146B14.1, CASP8AP2, MCHR2, OR2C3, TSSK1B, MIPEPP3, RP11-73B2.6, GREP1, RPSAP41, PRB3, ZCCHC18, CH17-472G23.1, ST7, PPP1R2, RP11-204M4.2, C1QTNF9B, KIAA0040, ENPP7P4,
CSPG4P11, TTC36, CTD-2547E10.6, C6orf47, AC027682.1, RP3-465N24.5, MRPL36, DDN, FAM236A, RP11-15H20.8, RP11-903H12.5, RP11-27I1.4, PGBD4P3, DEFB109D, RP11-266K4.1, PPP1R2B, BP-2171C21.2, RP11-23J9.6, ENPP7P3, HAPSTR1, RP11-369J21.13, ZNF705A, CALML3, MRPL35P3, RP11-794P6.2,
RP5-937E21.8, CXorf51B, GUCY2C, CFAP99, RP11-262H14.11, ANKRD62P1, RP11-84A14.6, DPH3, RP5-905H7.10, RP11-303G3.6, RP11-403I13.4, LMAN1L, NBPF5P, XXBAC-BPG32J3.20, RP11-495P10.10, CCDC179, RP11-402G3.5, RNY4P13, SYNM, AC010547.9, AC093724.2, DEFB109A, TP53TG3, BMS1P21, RP11-382B18.5,
ADAM7, KRTAP5-2, RP11-402G3.3, RP11-119D9.4, RP11-343C2.7, RP11-322N21.2, BMS1P4, LA16C-306E5.2, ZNF705EP, SLC25A24P1, CTD-2285G11.1, PINK1, BMS1P3, GPN1, PARP4P3, STRIP1, CTD-2313N18.7, RP1-172N19.1, H3P4, RP11-322E11.6, XX-FW81066F1.2, CATSPERZ, DEFB109B, HSFY2, UGT2B17,
AC005779.2, RP11-77K12.5, RNF2P1, C16orf82, AC096579.13, OR6E1P, RP11-249L12.1, FAM90A2P, SAA2-SAA4, PPP1R2P1, TRBV27, IGHE, ATE1OSP, CDR1, TEX21P, TDH, SULT1A3, AC007875.2, INHCAP, ZBTB32, RNASE11, H3-4, RP11-96L14.8, RPL23AP1, TRGV2,
HCG27, AC023908.1, ENPP7P1, CLDN34, ALG1L2, CBR3, ADAM5, OR10R2, RP11-15B24.3, AC090958.5, OR10R3P, RP11-104H15.12, AC098826.5, RP11-55J15.2, AC092835.2, SPINK7, SMURF2P1, RP11-141C7.5, MYCN, GFER, C16orf46, RP11-551L14.8, CSPG4P10, TEX12, BMS1,
PDPK2P, PPP1R2P2, OFD1P6Y, PFN1P6, IFITM4P, CYP4F25P, TSSK2, SCAMP1, RP11-206L10.8, CCPG1, POLDIP2, DCAF8L2, DPYS, CAPN3, RP11-451G4.2, RP11-645C24.4, AL450992.6, CFAP47, RNASE2, CALM1, RP11-508N22.9, RP11-141C7.2, ERLEC1P1, MAFA, NBPF4,
AC131097.4, SORD2P, CDIPTOSP, RP11-295P9.13, ANKRD18DP, AC010980.2, MMP12, ADAM20P1, SELENON, ZNF512, RP11-403P17.5, TRPC5OS, ANTXRL, RNASE4, RP11-368M16.7, RP11-506K19.1, RBBP4P2, NPM1P23, FXYD6-FXYD2, RP11-702H23.2, TPTEP1, PRSS51, TTC4P1, CDRT15, CCDC150P1,
LY6L, RP11-23J9.7, SPEM1, LBX1, RP11-392E22.5, NT5C1B, ANG, PRIM2, KLHL31, MED28P7, RP11-340E6.1, RP11-403F21.4, RP11-145E5.5, LILRA3, SEC22B, YTHDF3, ACSM5P1, RP11-611O2.3, SVIL2P, FKBP4, CTD-2134P3.2, TRGV3, PFN1P3, RP11-236F9.2, RP11-50E11.2,
RP11-690I21.3, TSTD3P, IFNG, PRM2, CXorf49, CXorf49B, MAL2, AC009120.3, ZNRF2P2, MT1DP, RP11-123K3.4, SERTM2, KLRA1P, VPS11, KIZ, CLEC12B, RP11-131M6.1, LDC1P, RP11-274B21.2, MT1X, CH17-478G19.2, STAC3, FSIP1, MGAM2, RP11-1223D19.1,
AC243790.1, OOSP1, PDZK1P1, TMED6, RP11-1223D19.2, CEP164P1, AC068279.3, SPOPL, TMEM202, ANXA8L1, RP11-746M1.2, RPSAP65, BP-2189O9.2, FRG2KP, RBMY1A1, RPL23AP51, DEFB131A, AC007272.3, ATXN3L, BMS1P7, AGAP10P, RP11-613H2.1, OR6F1, C1QTNF9, ANTXRLP1

Transcription factor: ZNF629 (zinc finger protein 629)
